Organism: Caenorhabditis elegans
Source: WormBase phenotype annotations

Genes whose perturbation gives this phenotype (220):
- spcs-3: (RNAi) WBPaper00038381
- atln-1: (RNAi) WBPaper00038381
- hcp-3 (Histone H3-like centromeric protein hcp-3): (RNAi) WBPaper00038381
- rps-24: (RNAi) WBPaper00038381
- srpa-68: (RNAi) WBPaper00038381
- cct-6: (RNAi) WBPaper00038381
- rga-3: (RNAi) WBPaper00038381
- his-64: (RNAi) WBPaper00005085
- cct-5 (T-complex protein 1 subunit epsilon): (RNAi) WBPaper00038381
- smgl-1 (Neuroblastoma-amplified sequence): (RNAi) WBPaper00038381
- pas-3 (Proteasome subunit alpha type-4): (RNAi) WBPaper00038381
- pbs-1: (RNAi) WBPaper00038381
- rbx-1: (RNAi) WBPaper00038381; (RNAi) WBPaper00006218
- klp-19 (Kinesin-like protein klp-19): (RNAi) WBPaper00037073
- fars-1: (RNAi) WBPaper00038381
- npp-10: (RNAi) WBPaper00038381
- ned-8: (RNAi) WBPaper00038381
- cdc-48.2: (RNAi) WBPaper00029405
- snr-6: (RNAi) WBPaper00038381
- sec-61.A (Translocon Sec61/SecY plug domain-containing protein): (RNAi) WBPaper00038381
- inx-14: (RNAi) WBPaper00038381
- vha-9: (RNAi) WBPaper00038381
- osgn-1: (RNAi) WBPaper00038381
- vha-4: (RNAi) WBPaper00038381
- sar-1: (RNAi) WBPaper00038381
- ran-3: (RNAi) WBPaper00038381
- act-4 (Actin;Actin-4): (RNAi) WBPaper00038381
- ccf-1: (RNAi) WBPaper00038381
- ttr-14: (RNAi) WBPaper00038381
- let-70: (RNAi) WBPaper00038381
- dpy-30: (allele) WBPaper00046016; (RNAi) WBPaper00046016
- sir-2.1: (allele) WBPaper00046016
- pbs-2: (RNAi) WBPaper00038381
- sec-23: (RNAi) WBPaper00038381
- rpl-8: (RNAi) WBPaper00038381
- D1007.20: (RNAi) WBPaper00038381
- rps-6: (RNAi) WBPaper00038381
- rho-1: (RNAi) WBPaper00038381
- mog-7: (RNAi) WBPaper00038381
- rpn-7: (RNAi) WBPaper00038381
- rpl-4: (RNAi) WBPaper00038381
- dhc-1: (RNAi) WBPaper00038381
- plrg-1: (RNAi) WBPaper00038381
- mpk-1: (RNAi) WBPaper00031318
- rplp-0: (RNAi) WBPaper00038381
- vha-16: (RNAi) WBPaper00038381
- rpb-2: (RNAi) WBPaper00038381
- atad-3: (RNAi) WBPaper00038381
- unc-32: (RNAi) WBPaper00038381
- cct-4: (RNAi) WBPaper00038381
- elc-1: (RNAi) WBPaper00026616
- R151.13 (ncRNA): (RNAi) WBPaper00038381
- wee-1.3: (RNAi) WBPaper00038381
- sly-1: (RNAi) WBPaper00038381
- his-16: (RNAi) WBPaper00005085
- rrsr-1: (RNAi) WBPaper00038381
- his-13: (RNAi) WBPaper00005085
- rnr-2: (RNAi) WBPaper00038381
- vha-19: (RNAi) WBPaper00038381
- cyb-3: (RNAi) WBPaper00038381
- noah-2: (RNAi) WBPaper00038381
- his-46: (RNAi) WBPaper00005085
- erfa-1: (RNAi) WBPaper00038381
- knl-2 (Kinetochore null protein 2): (RNAi) WBPaper00038381
- cdk-1: (RNAi) WBPaper00038381
- ran-1: (RNAi) WBPaper00038381
- pcf-11: (RNAi) WBPaper00038381
- npp-3: (RNAi) WBPaper00006202
- his-25 (Histone H3): (RNAi) WBPaper00005085
- snr-2: (RNAi) WBPaper00038381
- npp-20: (RNAi) WBPaper00038381
- rpt-4: (RNAi) WBPaper00038381
- ify-1: (RNAi) WBPaper00038381
- arf-1: (RNAi) WBPaper00038381
- dpy-27: (RNAi) WBPaper00046016
- ctps-1: (RNAi) WBPaper00038381
- kin-19: (RNAi) WBPaper00038381
- cdc-25.1: (RNAi) WBPaper00038381
- noca-1: (RNAi) WBPaper00038381
- rpn-6.1: (RNAi) WBPaper00038381
- rpn-2: (RNAi) WBPaper00038381
- hel-1: (RNAi) WBPaper00038381
- mup-2: (RNAi) WBPaper00038381
- cars-1: (RNAi) WBPaper00038381
- his-65: (RNAi) WBPaper00038381
- vha-10: (RNAi) WBPaper00038381
- cyk-4: (RNAi) WBPaper00038381
- arp-11: (RNAi) WBPaper00038381
- pes-8: (RNAi) WBPaper00038381
- his-9: (RNAi) WBPaper00005085
- elb-1: (RNAi) WBPaper00026616
- nmy-2: (RNAi) WBPaper00038381
- ccm-3 (Programmed cell death protein 10 homolog): (RNAi) WBPaper00038381
- vha-11: (RNAi) WBPaper00038381
- R151.11: (RNAi) WBPaper00038381
- apb-1: (RNAi) WBPaper00038381
- ima-3: (RNAi) WBPaper00038381
- pbs-5: (RNAi) WBPaper00038381
- pat-10: (RNAi) WBPaper00038381
- his-57: (RNAi) WBPaper00038381
- ostd-1: (RNAi) WBPaper00038381
- cdc-48.1: (RNAi) WBPaper00029405
- pas-4: (RNAi) WBPaper00038381
- tads-1: (RNAi) WBPaper00038381
- plc-1: (RNAi) WBPaper00038381
- lam-1: (RNAi) WBPaper00038381
- paa-1: (RNAi) WBPaper00038381
- ykt-6 (synaptobrevin family protein): (RNAi) WBPaper00038381
- orai-1 (Protein orai): (RNAi) WBPaper00038381
- Y57E12AL.6: (RNAi) WBPaper00038381
- ptc-1: (RNAi) WBPaper00038381
- cdl-1: (RNAi) WBPaper00005085
- syf-3: (RNAi) WBPaper00038381
- pars-1: (RNAi) WBPaper00038381
- snr-4: (RNAi) WBPaper00038381
- lem-2: (RNAi) WBPaper00005828
- rme-2 (EGF-like domain-containing protein): (RNAi) WBPaper00038381
- rpn-3: (RNAi) WBPaper00038381
- gck-1: (RNAi) WBPaper00038381
- snap-1: (RNAi) WBPaper00038381
- vha-14: (RNAi) WBPaper00038381
- cgh-1: (RNAi) WBPaper00038381
- syx-4: (RNAi) WBPaper00038381
- cap-1: (RNAi) WBPaper00038381
- tln-1: (RNAi) WBPaper00038381
- szy-4: (RNAi) WBPaper00038381
- mcm-6: (RNAi) WBPaper00038381
- snr-1: (RNAi) WBPaper00038381
- mdt-17: (RNAi) WBPaper00038381
- F21D5.7: (RNAi) WBPaper00038381
- pcn-1: (RNAi) WBPaper00038381
- uba-1: (RNAi) WBPaper00038381
- rnr-1: (RNAi) WBPaper00038381
- emr-1: (RNAi) WBPaper00005828
- dpy-21: (allele) WBPaper00046016; (RNAi) WBPaper00046016
- hrpr-1: (RNAi) WBPaper00038381
- vha-2: (RNAi) WBPaper00038381
- lpin-1: (RNAi) WBPaper00038381
- npp-7: (RNAi) WBPaper00038381
- sftb-1: (RNAi) WBPaper00038381
- stt-3: (RNAi) WBPaper00038381
- unc-85: (allele) WBPaper00031891
- mdt-15: (RNAi) WBPaper00038381
- his-15: (RNAi) WBPaper00005085
- lin-41: (RNAi) WBPaper00038381
- ect-2: (RNAi) WBPaper00038381
- ubq-1: (RNAi) WBPaper00038381
- ran-2: (RNAi) WBPaper00038381
- pat-4: (RNAi) WBPaper00038381
- lmn-1: (RNAi) WBPaper00038381
- his-43: (RNAi) WBPaper00005085
- ifet-1: (RNAi) WBPaper00038381
- eif-2beta: (RNAi) WBPaper00038381
- fasn-1: (RNAi) WBPaper00038381
- rps-5: (RNAi) WBPaper00038381
- Y51A2A.4: (RNAi) WBPaper00038381
- rab-11.1: (RNAi) WBPaper00038381
- rpt-1 (26S proteasome regulatory subunit 7): (RNAi) WBPaper00038381
- R151.12: (RNAi) WBPaper00038381
- pas-6: (RNAi) WBPaper00038381
- pas-5: (RNAi) WBPaper00038381
- chs-1: (RNAi) WBPaper00038381
- rpn-1: (RNAi) WBPaper00038381
- rei-2: (RNAi) WBPaper00038381
- T07A9.14: (RNAi) WBPaper00038381
- npp-12: (RNAi) WBPaper00006126
- npp-13: (RNAi) WBPaper00006202
- bir-1: (RNAi) WBPaper00004303
- rpt-5: (RNAi) WBPaper00038381
- his-44: (RNAi) WBPaper00005085
- acs-1: (RNAi) WBPaper00038381
- hmgr-1: (RNAi) WBPaper00038381
- F38A1.8: (RNAi) WBPaper00038381
- tbg-1: (RNAi) WBPaper00038381
- puf-3: (RNAi) WBPaper00038381
- B0250.19: (RNAi) WBPaper00038381
- B0041.9: (RNAi) WBPaper00038381
- set-4: (allele) WBPaper00046016
- pat-3 (Integrin beta pat-3): (RNAi) WBPaper00038381
- csn-6: (RNAi) WBPaper00038381
- inx-9: (RNAi) WBPaper00038381
- rab-1 (RAB family): (RNAi) WBPaper00038381
- rpl-6 (Large ribosomal subunit protein eL6): (RNAi) WBPaper00038381
- air-2: (RNAi) WBPaper00004303; (RNAi) WBPaper00003320; (RNAi) WBPaper00004268
- eef-1A.1: (RNAi) WBPaper00038381
- hmgs-1: (RNAi) WBPaper00038381
- fdps-1: (RNAi) WBPaper00038381
- skp-1: (RNAi) WBPaper00038381
- his-61: (RNAi) WBPaper00038381
- uaf-2: (RNAi) WBPaper00038381
- tba-1: (RNAi) WBPaper00038381
- unc-45: (RNAi) WBPaper00038381
- his-11 (Histone H2B 1): (RNAi) WBPaper00005085
- pab-1: (RNAi) WBPaper00038381
- his-47: (RNAi) WBPaper00038381
- his-42: (RNAi) WBPaper00005085
- sec-16A.1: (RNAi) WBPaper00038381
- copb-2 (putative coatomer subunit beta'): (RNAi) WBPaper00038381
- vha-13: (RNAi) WBPaper00038381
- ints-4: (RNAi) WBPaper00038381
- vha-1 (V-type proton ATPase 16 kDa proteolipid subunit c 1): (RNAi) WBPaper00038381
- vha-12: (RNAi) WBPaper00038381
- inx-8: (RNAi) WBPaper00038381
- rpl-19: (RNAi) WBPaper00038381
- set-1: (allele) WBPaper00046016
- his-56: (RNAi) WBPaper00005085
- lin-3: (RNAi) WBPaper00038381
- his-12: (RNAi) WBPaper00005085
- hsp-1: (RNAi) WBPaper00038381
- F49C12.12: (RNAi) WBPaper00038381
- spcs-2: (RNAi) WBPaper00038381
- copd-1: (RNAi) WBPaper00038381
- ostb-1: (RNAi) WBPaper00038381
- teg-4: (RNAi) WBPaper00038381
- his-68: (RNAi) WBPaper00038381
- trcs-1: (RNAi) WBPaper00038381
- act-5: (RNAi) WBPaper00038381
- vha-8: (RNAi) WBPaper00038381
- plc-3: (RNAi) WBPaper00038381
- rpt-3: (RNAi) WBPaper00038381

Further genes annotated to more specific terms (5):
dss-1 capg-2 rad-51 brc-2 air-1

Phenotype: chromosome condensation variant
Any variation in the progressive compaction of dispersed interphase chromatin into threadlike chromosomes prior to mitotic or meiotic nuclear division, or during apoptosis, in eukaryotic cells compared to control.
Identifier: WBPhenotype:0001361
Parent terms: is a cell physiology phenotype
Child terms with annotated genes: chromosome condensation failure (5)
